GO0050999 regulation of nitric oxide synthase activity
Homo sapiens, miEAA, miRWalk GO mature

microRNAs (59):
- hsa-miR-378a-3p
- hsa-miR-183-5p
- hsa-miR-375-3p
- hsa-miR-18a-5p
- hsa-miR-133a-3p
- hsa-miR-484
- hsa-miR-27a-3p
- hsa-miR-146a-5p
- hsa-miR-149-3p
- hsa-miR-34c-5p
- hsa-miR-26b-5p
- hsa-miR-1-3p
- hsa-miR-128-3p
- hsa-miR-302c-3p
- hsa-miR-21-5p
- hsa-miR-199a-5p
- hsa-miR-193b-3p
- hsa-miR-451a
- hsa-miR-421
- hsa-miR-30a-5p
- hsa-miR-125b-5p
- hsa-miR-542-5p
- hsa-miR-760
- hsa-miR-16-5p
- hsa-miR-124-3p
- hsa-let-7a-5p
- hsa-miR-27b-3p
- hsa-miR-425-5p
- hsa-miR-302d-3p
- hsa-miR-320a-3p
- hsa-miR-34b-5p
- hsa-miR-302b-3p
- hsa-miR-3943
- hsa-miR-423-5p
- hsa-miR-133b
- hsa-let-7b-5p
- hsa-miR-30e-5p
- hsa-miR-125a-5p
- hsa-miR-143-3p
- hsa-miR-204-5p
- hsa-miR-501-5p
- hsa-miR-10a-5p
- hsa-miR-92a-3p
- hsa-miR-103a-3p
- hsa-miR-185-5p
- hsa-miR-301b-3p
- hsa-miR-30c-5p
- hsa-miR-302a-3p
- hsa-miR-186-5p
- hsa-miR-17-5p
- hsa-miR-7-5p
- hsa-miR-1226-3p
- hsa-miR-324-3p
- hsa-miR-222-3p
- hsa-miR-25-3p
- hsa-miR-215-5p
- hsa-miR-155-5p
- hsa-miR-335-5p
- hsa-miR-192-5p
